quinelorane
Homo sapiens, Probes & Drugs

Targets (5):
- CHRM1 (cholinergic receptor muscarinic 1): biochemical pActivity 4.8
- CYP2D6 (cytochrome P450 family 2 subfamily D member 6 (gene/pseudogene)): biochemical pActivity 4.6
- DRD2 (dopamine receptor D2): agonist; biochemical pActivity 5.6; cellular pActivity 8.02
- DRD3 (dopamine receptor D3): agonist, modulator; biochemical pActivity 7.3; cellular pActivity 9.02
- KDM4E (lysine demethylase 4E): biochemical pActivity 4.4
